Organism: Homo sapiens
Source: Orphanet rare diseases and associated genes

Associated genes (1):
- SPART (spartin): disease-causing germline mutation(s), PMID:12134148 PMID:20437587

Disease: Autosomal recessive spastic paraplegia type 20
Autosomal recessive spastic paraplegia type 20 (SPG20) is a type of complex hereditary spastic paraplegia characterized by an onset in infancy of progressive spastic paraparesis associated with distal amyotrophy, psuedobulbar palsy, motor and cognitive delays, mild cerebellar signs (dysarthria, dysdiadochokinesia, mild intention tremor), short stature and subtle skeletal abnormalities (pes cavus, mild talipes equinovarus, kyphoscoliosis). SPG20 is due to mutations in the SPG20 gene (13q13.1), which encodes the protein spartin.
Identifier: ORPHA:101000
Parent terms: is a Autosomal recessive complex spastic paraplegia; is a Rare syndromic intellectual disability without multiple congenital anomalies/dysmorphic syndrome
